Relations of Homo sapiens PHKG1 in MSigDB transcription factor motif sets, through Pathway Commons

PHKG1 has its expression controlled by NKX2-1; TP53.